reproductive organ
Mus musculus, Alliance of Genome Resources curated wild-type expression

Identifier: EMAPA:37731
Parent terms: part of reproductive system
Aspect: anatomical structure

Genes expressed here (1):
- Lgr5 (leucine rich repeat containing G protein coupled receptor 5): (TS28, knock-in reporter) PMID:17934449
